Organism: Homo sapiens
Source: Enrichr library GeDiPNet 2023
Set type: genes associated with a disease
Resource: http://gedipnet.bicnirrh.res.in/

Genes (52):
BLNK BTD BTK CD19 CD79A CD79B COL7A1 CR2 DDB2 DKC1 DNASE1L3 ERCC2 ERCC6 ERF FERMT1 FGFR2 FOXC2 GJB6 GNAS HLA-B ICOS IGHM IGLL1 IKZF1 LRBA
LRRC8A MBTPS2 MMP1 NLRC4 NLRP3 PIK3R1 PLG POLH PSMB4 PSMB8 PSMB9 RAG1 RAG2 SAMD9 SLC39A4 STX16 TCF3 TNFRSF13B TNFRSF13C TNFRSF1A TP63 UROS USB1 WAS WIPF1
XPA XPC

Set: Conjunctivitis
